H2591
Homo sapiens, Harmonizome dataset COSMIC Cell Line Gene CNV Profiles

cell line derived from -666 (Catalogue of Somatic Mutations In Cancer)

Set type: cell line
Association: gene-cell line associations by copy number variation of gene across cell lines
Measurement: copy number variation by microarray

Low copy number (35):
- NIPSNAP1 (nipsnap homolog 1)
- NF2 (NF2, moesin-ezrin-radixin like (MERLIN) tumor suppressor)
- CHRFAM7A (CHRNA7 (exons 5-10) and FAM7A (exons A-E) fusion)
- LINC02249 (long independently transcribed non-coding RNA 2249)
- PTPN14 (protein tyrosine phosphatase non-receptor type 14)
- GOLGA6L1 (golgin A6 family like 1)
- GOLGA8DP (golgin A8 family member D, pseudogene)
- RBFOX1 (RNA binding fox-1 homolog 1)
- MLLT3 (MLLT3 super elongation complex subunit)
- MIR4474 (microRNA 4474)
- MIR491 (microRNA 491)
- SNORA30 (small nucleolar RNA, H/ACA box 30)
- LOC100506422
- TUSC1 (tumor suppressor candidate 1)
- FOCAD (focadhesin)
- HACD4 (3-hydroxyacyl-CoA dehydratase 4)
- IFNB1 (interferon beta 1)
- IFNW1 (interferon omega 1)
- IFNA21 (interferon alpha 21)
- IFNA4 (interferon alpha 4)
- IFNA17 (interferon alpha 17)
- IFNA16 (interferon alpha 16)
- IFNA10 (interferon alpha 10)
- IFNA7 (interferon alpha 7)
- IFNA14 (interferon alpha 14)
- IFNA22P (interferon alpha 22, pseudogene)
- IFNA5 (interferon alpha 5)
- ELAVL2 (ELAV like RNA binding protein 2)
- KLHL9 (kelch like family member 9)
- IFNA6 (interferon alpha 6)
- IFNA13 (interferon alpha 13)
- IFNA2 (interferon alpha 2)
- IFNA8 (interferon alpha 8)
- IFNA1 (interferon alpha 1)
- IFNE (interferon epsilon)
